MtrB – Tryptophan iModulon
Bacillus subtilis 168, iModulonDB, dataset nicolas

Regulator: MtrB
Function: Biosynthesis of tryptophan
Category: Amino Acids
Overlap with the known regulon: precision 100%, recall 56%
Method: independent component analysis of an RNA expression compendium
Expression variance explained: 0.40%

Member genes:
- trpB (BSU_22640): tryptophan synthase (beta subunit) [Amino acid transport and metabolism]
- trpF (BSU_22650): phosphoribosylanthranilate isomerase [Amino acid transport and metabolism]
- trpC (BSU_22660): indole-3-glycerol-phosphate synthase
- trpD (BSU_22670): anthranilate phosphoribosyltransferase [Amino acid transport and metabolism]
- trpE (BSU_22680): anthranilate synthase (subunit I)
